# tibia cartilage condensation

Organism: Mus musculus
Source: Alliance of Genome Resources curated wild-type expression
Aspect: anatomical structure

Genes expressed here (46):
- Acan (aggrecan): (TS22, immunohistochemistry) PMID:14620382; (TS22, RNA in situ) PMID:14620382; 1 more
- Adam8 (a disintegrin and metallopeptidase domain 8): (TS22, RNA in situ) PMID:15580619
- Bhlhe40 (basic helix-loop-helix family, member e40): (TS22, RNA in situ) PMID:15465485
- Bmp2 (bone morphogenetic protein 2): (TS22, RNA in situ) PMID:27802170
- Bmp4 (bone morphogenetic protein 4): (TS22, RNA in situ) PMID:10644413
- Bmpr1b (bone morphogenetic protein receptor, type 1B): (TS22, RNA in situ) PMID:10644413
- Ccnd1 (cyclin D1): (TS22, RNA in situ) PMID:11748145; (TS22, RNA in situ) PMID:11171337
- Ccnd2 (cyclin D2): (TS22, RNA in situ) PMID:11748145
- Ccnd3 (cyclin D3): (TS22, RNA in situ) PMID:11748145
- Cdkn1c (cyclin dependent kinase inhibitor 1C): (TS22, RNA in situ) PMID:14512017
- Col10a1 (collagen, type X, alpha 1): (TS22, immunohistochemistry) PMID:12033735; (TS22, RNA in situ) PMID:11748145; 9 more
- Col1a2 (collagen, type I, alpha 2): (TS22, RNA in situ) PMID:10580848
- Col2a1 (collagen, type II, alpha 1): (TS22, RNA in situ) PMID:10580848; (TS22, RNA in situ) PMID:33707608; 3 more
- Dmp1 (dentin matrix protein 1): (TS22, immunohistochemistry) PMID:26428891; (TS22, RNA in situ) PMID:26428891
- Fgfr2 (fibroblast growth factor receptor 2): (TS22, RNA in situ) PMID:12135917
- Galnt3 (polypeptide N-acetylgalactosaminyltransferase 3): (TS22, RNA in situ) PMID:25107907
- Gas1 (growth arrest specific 1): (TS22, RNA in situ) PMID:11356029
- Gli1 (GLI-Kruppel family member GLI1): (TS22, RNA in situ) PMID:11748145
- Grhl3 (grainyhead like transcription factor 3): (TS22, RNA in situ) PMID:27802170
- Hapln1 (hyaluronan and proteoglycan link protein 1): (TS22, immunohistochemistry) PMID:14620382; (TS22, RNA in situ) PMID:14620382
- Hoxd9 (homeobox D9): (TS22, RNA in situ) PMID:2569970
- Hspg2 (perlecan (heparan sulfate proteoglycan 2)): (TS22, immunohistochemistry) PMID:26428891; (TS22, RNA in situ) PMID:26428891
- Ibsp (integrin binding sialoprotein): (TS22, immunohistochemistry) PMID:12033735; (TS22, RNA in situ) PMID:12033735
- Ihh (Indian hedgehog): (TS22, RNA in situ) PMID:11748145; (TS22, RNA in situ) PMID:33707608; 2 more
- Lrp5 (low density lipoprotein receptor-related protein 5): (TS22, RNA in situ) PMID:27802170
- Maf (MAF bZIP transcription factor): (TS22, RNA in situ) PMID:14512017
- Mepe (matrix extracellular phosphoglycoprotein with ASARM motif (bone)): (TS22, immunohistochemistry) PMID:26428891
- Mink1 (misshapen-like kinase 1 (zebrafish)): (TS22, immunohistochemistry) PMID:31647983
- Mmp13 (matrix metallopeptidase 13): (TS22, RNA in situ) PMID:30822518
- Mmp14 (matrix metallopeptidase 14 (membrane-inserted)): (TS22, RNA in situ) PMID:30822518
- Mmp2 (matrix metallopeptidase 2): (TS22, RNA in situ) PMID:30822518
- Mmp9 (matrix metallopeptidase 9): (TS22, RNA in situ) PMID:30822518
- Ofcc1 (orofacial cleft 1 candidate 1): (TS22, RNA in situ) PMID:19766735
- Pofut2 (protein O-fucosyltransferase 2): (TS22, RNA in situ) PMID:35167946
- Ptch1 (patched 1): (TS22, RNA in situ) PMID:11748145; (TS22, RNA in situ) PMID:11171337
- Pth1r (parathyroid hormone 1 receptor): (TS22, RNA in situ) PMID:11171337
- Pthlh (parathyroid hormone-like peptide): (TS22, knock-in reporter) PMID:16355280; (TS22, RNA in situ) PMID:11748145; 1 more
- Rbp4 (retinol binding protein 4, plasma): (TS22, RNA in situ) PMID:23224267
- Riox1 (ribosomal oxygenase 1): (TS22, immunohistochemistry) PMID:19927124
- Runx1 (runt related transcription factor 1): (TS22, knock-in reporter) PMID:11731260
- Runx2 (runt related transcription factor 2): (TS22, RNA in situ) PMID:14512017; (TS22, RNA in situ) PMID:10213384
- Spp1 (secreted phosphoprotein 1): (TS22, RNA in situ) PMID:12033735; (TS22, immunohistochemistry) PMID:12033735
- Timp1 (tissue inhibitor of metalloproteinase 1): (TS22, RNA in situ) PMID:30822518
- Timp2 (tissue inhibitor of metalloproteinase 2): (TS22, RNA in situ) PMID:30822518
- Tle1 (transducin-like enhancer of split 1): (TS22, RNA in situ) PMID:8645603
- Vcan (versican): (TS22, RNA in situ) PMID:14620382; (TS22, immunohistochemistry) PMID:14620382

Identifier: EMAPA:18155
Parent terms: is a hindlimb cartilage condensation; part of lower leg mesenchyme
